Organism: Homo sapiens
Source: Enrichr library GO Biological Process 2026
Set type: genes annotated to a Gene Ontology biological process
Resource: http://www.geneontology.org/

Genes (49):
ABCB7, ABCD1, ABCD2, ACMSD, ADIPOQ, AMDHD2, APOE, ASXL3, ATP2B4, C1QTNF12, C1QTNF3, CAV1, CEACAM1, CIITA, CLK2, CRY1, DAOA, EMILIN1, EP300, ERFE, GCK, GLA, GPER1, HIF1A, IL6,
IL6R, INS, KAT2A, KHSRP, MST1, MTCL2, NR0B1, NT5DC2, OPRM1, PAGE4, PARK7, PDGFA, PDGFB, PGP, PPARA, PTGIS, ROCK2, SIK1, SIRPA, SIRT6, SLC18A2, TRAP1, USP7, ZC3H12A

Set: Negative Regulation of Biosynthetic Process (GO:0009890)
